Relations of Homo sapiens SLC22A18 in MSigDB transcription factor motif sets, through Pathway Commons

SLC22A18 has its expression controlled by HNF4A; JUN; MAFG; NFE2; NFE2L1.